Organism: Homo sapiens
Source: Gene Ontology annotations
Aspect: biological process
Evidence codes: IDA direct assay; IMP mutant phenotype

Genes annotated directly (2):
- DNAJB2 (DnaJ heat shock protein family (Hsp40) member B2): involved in, IDA PMID:15936278
- TRIM21 (tripartite motif containing 21): involved in, IMP PMID:16472766

Further genes annotated to more specific terms (2):
- UBXN1 (UBX domain protein 1)
- PARK7 (Parkinsonism associated deglycase)

GO term: negative regulation of protein deubiquitination
Any process that decreases the frequency, rate or extent of protein deubiquitination. Protein deubiquitination is the removal of one or more ubiquitin groups from a protein.
Identifier: GO:0090086
Parent terms: is a regulation of protein deubiquitination; is a negative regulation of protein modification by small protein conjugation or removal
Regulates: negatively regulates protein deubiquitination
Child terms with annotated genes: negative regulation of protein K48-linked deubiquitination (2)
